# regulation of centrosome duplication

Organism: Xenopus laevis
Source: Gene Ontology annotations
Aspect: biological process
Evidence codes: IEA electronic annotation; ISS sequence or structural similarity

Any process that modulates the frequency, rate or extent of centrosome duplication. Centrosome duplication is the replication of a centrosome, a structure comprised of a pair of centrioles and peri-centriolar material from which a microtubule spindle apparatus is organized.

Genes annotated directly (2):
- cep120.L (centrosomal protein 120kDa L homeolog): acts upstream of or within, IEA
- chordc1.S (cysteine and histidine rich domain containing 1 S homeolog): acts upstream of or within, ISS

Further genes annotated to more specific terms (7):
- ccnf.L (cyclin F L homeolog)
- plk4.L (polo like kinase 4 L homeolog)
- rock2.L (Rho-associated, coiled-coil containing protein kinase 2 L homeolog)
- rock2.S (Rho-associated, coiled-coil containing protein kinase 2 S homeolog)
- saxo6.L (stabilizer of axonemal microtubules 6 L homeolog)
- spice1.L (spindle and centriole associated protein 1 L homeolog)
- stil.L (STIL, centriolar assembly protein L homeolog)

Identifier: GO:0010824
Parent terms: is a regulation of centrosome cycle
Regulates: regulates centrosome duplication
Child terms with annotated genes: positive regulation of centrosome duplication (2); negative regulation of centrosome duplication (2); regulation of centriole replication (4)
